Organism: Homo sapiens
Source: Harmonizome dataset DGIdb Drug Targets 2026
Set type: drug
Association: protein-drug associations by data aggregation and curation
Measurement: association by data aggregation

Genes (11):
- SLC11A1 (solute carrier family 11 member 1)
- A2M (alpha-2-macroglobulin)
- CD2 (CD2 molecule)
- ADA (adenosine deaminase)
- MMP1 (matrix metallopeptidase 1)
- CYP2E1 (cytochrome P450 family 2 subfamily E member 1)
- CA2 (carbonic anhydrase 2)
- HLA-A (major histocompatibility complex, class I, A)
- BAX (BCL2 associated X, apoptosis regulator)
- HIF1A (hypoxia inducible factor 1 subunit alpha)
- MAPK14 (mitogen-activated protein kinase 14)

Gene set: COBALT
Link: https://dgidb.org/results?searchType=drug&searchTerms=COBALT
